# AL4 (AT5G26210)

Organism: Arabidopsis thaliana
Source: AGRIS AtRegNet

Confirmed direct targets, PMID 25533953 (1):
AT4G35160
